corrinoid adenosyltransferase activity
Sus scrofa, Gene Ontology annotations

Catalysis of the reaction: 2 ATP + 2 corrinoid + reduced [electron-transfer flavoprotein] = 2 adenosylcorrinoid + 3 H+ + oxidized [electron-transfer flavoprotein] + 2 triphosphate. The corrinoid can be cob(II)yrinate a,c diamide, cob(II)inamide or cob(II)alamin.

Identifier: GO:0008817
Parent terms: is a transferase activity, transferring alkyl or aryl (other than methyl) groups
Aspect: molecular function
Evidence codes: IBA biological aspect of ancestor; IEA electronic annotation

Genes annotated directly (1):
- MMAB (metabolism of cobalamin associated B): enables, IBA; IEA
